Organism: Homo sapiens
Source: Probes & Drugs

Targets (4):
- ALDH1A1 (aldehyde dehydrogenase 1 family member A1): biochemical pActivity 4.4
- FBXO3 (F-box protein 3): biochemical pActivity 4.7
- FFP: biochemical pActivity 4.1
- PNP (purine nucleoside phosphorylase): inhibitor; biochemical pActivity 5.9

Compound: HYPOXANTHINE
